AMP salvage
Drosophila melanogaster, Gene Ontology annotations

The chemical reactions and pathways resulting in the formation of adenosine monophosphate (AMP) from derivatives of it (either adenine, ADP or adenosine 3',5'-bisphosphate) without de novo synthesis.

Identifier: GO:0044209
Synonyms: adenosine monophosphate salvage; AMP biosynthetic process via salvage pathway
Parent terms: is a AMP biosynthetic process; is a purine ribonucleotide salvage
Aspect: biological process
Evidence codes: IBA biological aspect of ancestor; IEA electronic annotation

Genes annotated directly (1):
- Aprt (Adenine phosphoribosyltransferase): involved in, IBA; IEA

Genes annotated directly: involved in, IEA (4):
Adk1, Adk2, Adk3, CG13474
